Prostatic Neoplasms, Castration-Resistant
Homo sapiens, DisGeNET, curated associations

UMLS: C3658267
Class: Neoplastic Process

Associated genes (9):
- AR (androgen receptor): score 0.30; CTD; 4 papers
- CD46 (CD46 molecule): score 0.30; CTD; 1 papers
- ZNF217 (zinc finger protein 217): score 0.30; CTD; 1 papers
- AKR1C3 (aldo-keto reductase family 1 member C3): score 0.30; CTD; 1 papers
- TRIM24 (tripartite motif containing 24): score 0.30; CTD; 1 papers
- KDM1A (lysine demethylase 1A): score 0.30; CTD; 1 papers
- ASF1B (anti-silencing function 1B histone chaperone): score 0.30; CTD; 1 papers
- CENPK (centromere protein K): score 0.30; CTD; 1 papers
- ZNF367 (zinc finger protein 367): score 0.30; CTD; 1 papers
